toxin catabolic process
Rattus norvegicus, Gene Ontology annotations

The chemical reactions and pathways resulting in the breakdown of toxin, a poisonous compound (typically a protein) that is produced by cells or organisms and that can cause disease when introduced into the body or tissues of an organism.

Identifier: GO:0009407
Synonyms: toxin breakdown; toxin catabolism; toxin degradation
Parent terms: is a catabolic process; is a toxin metabolic process; is a detoxification
Child terms with annotated genes: mycotoxin catabolic process (4)
Aspect: biological process
Evidence codes: ISO sequence orthology

Genes annotated directly (1):
- Prkce (protein kinase C, epsilon): acts upstream of, ISO

Further genes annotated to more specific terms (4):
- Akr7a2 (aldo-keto reductase family 7, member A2)
- Akr7a3 (aldo-keto reductase family 7 member A3)
- Gsta3 (glutathione S-transferase alpha 3)
- Nfe2l2 (NFE2 like bZIP transcription factor 2)
